Gene set: TG(20:1(11Z)/22:6(4Z,7Z,10Z,13Z,16Z,19Z)/20:1(11Z))
Species: Homo sapiens
Database: Harmonizome dataset HMDB Metabolites of Enzymes
Link: http://www.hmdb.ca/metabolites/HMDB50832
Set type: metabolite
Association: protein-metabolite associations by manual literature curation
Measurement: association by literature curation

Genes (34):
- PNLIPRP1 (pancreatic lipase related protein 1)
- DGAT1 (diacylglycerol O-acyltransferase 1)
- CPT1B (carnitine palmitoyltransferase 1B)
- LIPF (lipase F, gastric type)
- CD36 (CD36 molecule (CD36 blood group))
- LIPA (lipase A, lysosomal acid type)
- APOA1 (apolipoprotein A1)
- MOGAT2 (monoacylglycerol O-acyltransferase 2)
- APOB (apolipoprotein B)
- APOC3 (apolipoprotein C3)
- SLC27A1 (solute carrier family 27 member 1)
- LIPE (lipase E, hormone sensitive type)
- PNLIP (pancreatic lipase)
- MOGAT3 (monoacylglycerol O-acyltransferase 3)
- DGAT2 (diacylglycerol O-acyltransferase 2)
- MGLL (monoglyceride lipase)
- CEL (carboxyl ester lipase)
- PNPLA4 (patatin like domain 4, phospholipase and triacylglycerol lipase)
- LPL (lipoprotein lipase)
- CETP (cholesteryl ester transfer protein)
- CES1 (carboxylesterase 1)
- APOA5 (apolipoprotein A5)
- APOE (apolipoprotein E)
- P4HB (prolyl 4-hydroxylase subunit beta)
- CPT2 (carnitine palmitoyltransferase 2)
- PLB1 (phospholipase B1)
- PNLIPRP2 (pancreatic lipase related protein 2 (gene/pseudogene))
- LIPC (lipase C, hepatic type)
- PNPLA3 (patatin like domain 3, 1-acylglycerol-3-phosphate O-acyltransferase)
- MOGAT1 (monoacylglycerol O-acyltransferase 1)
- APOA4 (apolipoprotein A4)
- LIPG (lipase G, endothelial type)
- MTTP (microsomal triglyceride transfer protein)
- CPT1A (carnitine palmitoyltransferase 1A)
